GO term: pyridoxal 5'-phosphate catabolic process
Species: Homo sapiens
Database: Gene Ontology annotations
Description: The chemical reactions and pathways resulting in the breakdown of pyridoxal phosphate, pyridoxal phosphorylated at the hydroxymethyl group of C-5, the active form of vitamin B6.
Identifier: GO:0032361
Parent terms: is a vitamin B6 catabolic process; is a pyridoxal 5'-phosphate metabolic process; is a aldehyde catabolic process; is a organophosphate catabolic process
Aspect: biological process
Evidence codes: IDA direct assay; IEA electronic annotation

Genes annotated directly (1):
- PDXP (pyridoxal phosphatase): involved in, IDA PMID:14522954; IDA PMID:8132548; IEA
